28471449
Homo sapiens, miEAA, miRBase Pubmed precursor

microRNAs (21):
hsa-mir-12121, hsa-mir-12117, hsa-mir-12130, hsa-mir-12123, hsa-mir-12119, hsa-mir-12118, hsa-mir-12132, hsa-mir-12125, hsa-mir-12120, hsa-mir-12116, hsa-mir-12124, hsa-mir-12133, hsa-mir-12126, hsa-mir-12131, hsa-mir-12129, hsa-mir-12115, hsa-mir-12113, hsa-mir-12122, hsa-mir-12114, hsa-mir-12128, hsa-mir-12127
